# hand epidermis

Organism: Mus musculus
Source: Alliance of Genome Resources curated wild-type expression
Aspect: anatomical structure

Genes expressed here (5):
- Ecm1 (extracellular matrix protein 1): (TS25, immunohistochemistry) PMID:11165938; (TS25, RNA in situ) PMID:11165938
- Gdf10 (growth differentiation factor 10): (TS23, RNA in situ) PMID:21267068
- Limk1 (LIM domain kinase 1): (TS24, immunohistochemistry) PMID:21167960
- Prdm1 (PR domain containing 1, with ZNF domain): (TS26, immunohistochemistry) PMID:12204275
- Zfhx4 (zinc finger homeodomain 4): (TS23, RNA in situ) PMID:21267068

Further genes annotated to more specific terms (1):
Daam2

Identifier: EMAPA:18488
Parent terms: part of hand skin; part of forelimb epidermis
Child terms with annotated genes: forelimb digit epidermis (1)
